Transcription factor: ZNF443 (zinc finger protein 443)
Species: Homo sapiens
Database: ChEA3 tissue library, fibroblast
Content: genes co-expressed with the factor in samples of this tissue

Co-expressed genes (300):
AC009784.4, AE000660.4, ZNF807P, BCRP6, RP11-180P8.5, RP11-350E12.4, PHB1P15, RPL21P3, MAP2K6, AP000350.6, RP11-615J4.4, GARIN5A, RP11-758G22.2, RP11-557B9.1, TPTE2P4, SUMO2P19, RP11-142L1.3, ANKRD36P1, SLC16A8, TCAF2P1, RP11-4K3__A.3, RP11-331H13.1, KB-1517D11.2, SAP18P1, RP11-348A7.1,
RP11-93K22.1, EI24P1, LIPI, HMGN2P36, WNT8B, ZNF799, SRP68P1, RP11-427P5.3, TCEAL2, AC069282.6, ATP5PBP4, AASDH, OR10A4, NPFF, SLC38A4, GAPDHP62, NBPF13P, USP9YP25, ZMAT4, CTC-308K20.4, CTC-461H2.2, BLOC1S3, VMA21, GJB7, SSU72P1,
ZNF582, RP11-377D9.1, ZP1, RP11-215A19.2, TAS2R31, RP11-577H5.1, SHISA2, RP5-1163L11.2, RP11-798G7.4, BNC2, RP11-737F10.1, RP11-995C19.2, IGSF23, CDCA4P1, RP11-321E8.8, ENO1P3, RP11-266E8.2, MRPL2P1, RP11-453D16.2, CTD-2538A21.1, RP11-692C23.1, CTD-2555K7.1, HINT1P2, CH17-262O2.1, CHCHD4P2,
USPL1, RBMX2P1, AC005351.1, COX6CP3, GLTPD2, TPMTP1, RBPMSLP, MTCO3P18, LSM3P4, MTCO3P42, SNRPGP3, TYRL, MRPL35P4, RP11-76N22.1, RP4-675G8.3, RP11-178C3.1, NXPE1, INHA, GSTP1P1, DYNLL1P6, MTCL1P1, HNRNPCL4, RBM43P1, AC003006.7, SLC25A21,
EXOSC5, PRPS2, RP11-536L3.4, HSPE1P27, RP11-719N22.1, OR3A1, CHCHD3, RP11-58C22.1, TRPC4, CARD17P, NPM1P36, AQP11, RYK, AFG2B, DYNLT5, YWHAQP6, BARD1, C22orf42, GS1-124K5.9, GARS1P1, LY6G6E, WDR53, KRT12, NUDT19, RRN3P2,
ARMS2, RP11-327P2.7, ZNF610, FMO6P, RP11-56B16.2, RPL21P133, AC105402.2, GPATCH3, PKD1L3, RP11-974F13.1, RP11-1223D19.1, TPMTP4, RRM2P2, RP11-124G5.1, SOCS2P1, RP11-613M10.9, FCGR2C, PHKA2, ERVV-2, CTD-3105H18.16, EBI3, BBS12, ZNF17, CCT6P4, PCNP,
RPS11P1, KNOP1P4, PLCL2, STN1, NIFKP6, RP11-155G14.5, AC006486.9, VCF1, TEX30, AC090453.1, TAS2R43, NIP7P3, MTERF1, RP11-432B6.1, TTC21B, RP11-673D15.8, STX19, AL121657.4, GOLGA8H, CHAC2, ACTL6A, ESCO2, FASTKD3, FAM90A11, RMI1,
ANKRD28, ACTG1P1, RP11-407P15.1, TMEM209, GNG3, GLYCTK, SUMO2P14, RBL1, DPH3P1, RSPH4A, NHP2P1, RP1-228P16.1, PRAMEF31P, C10orf88, OR10Y1P, AC007790.4, SLC37A4, SLF1, GTF2IP5, RPSAP16, ZNF343, RPL23AP96, ZNF730, GCDH, SRGAP2C,
GTF2IP23, RP11-365D23.2, RP11-381O7.3, RANBP6, RBM4B, NMD3P1, GRPEL2, CTD-3006G17.2, FANCL, RP11-225N10.3, EAF1, RP5-1028K7.3, CNOT9, BMS1P2, PLN, SETP6, AL121578.5, AC104304.4, EIF2S3, RPL7AP12, ATG16L1, RPL12P36, GTF2B, RP11-30K9.1, LYSMD1,
RAB2B, MPHOSPH9, SETD3, AC018463.4, RP11-117N2.2, TPMT, AC006077.4, RP11-466C23.5, CPNE3, OMA1, BMS1P16, BTF3P14, HAUS1, LINC00431, AC093166.1, AK6P2, SRP68P3, GOLGA8S, FANCM, TMEM221, RP13-638C3.6, MDM2, C2orf69, NUP155, TDGP1,
PRDX2P4, ZFP30, IFNA13, EAPP, ZFP62, ACP4, SMS, BNIP3P18, THEMIS2, ANP32BP3, RBMS3, CTD-2027I19.2, MSH2, UFL1, HECTD2, LDHB, RP11-382B18.3, TMEM92, KRT18P22, PIGF, MSH6, STPG4, PPP1R1C, RP1-199J3.5, C5orf58,
CBX5, ZNF43, RP1-95L4.4, BTN3A1, SMUG1P1, FAM111A, TCFL5, RP11-449H3.1, COX7A2L, SNX19P2, SLC6A16, SKP1P1, SSR4P1, AZGP1P1, RP11-447G11.1, SULT1C4, RP5-1057J7.1, ZNF587, RAC1P7, SMPD4P2, CD52, RP11-613C6.4, SKIL, OSCP1, NDUFAF4P4
